# microtubule organizing center

Organism: Macaca mulatta
Source: Gene Ontology annotations
Aspect: cellular component
Further genes annotated only to more specific terms: 625
Evidence codes: IBA biological aspect of ancestor; IEA electronic annotation

An intracellular structure that can catalyze gamma-tubulin-dependent microtubule nucleation and that can anchor microtubules by interacting with their minus ends, plus ends or sides.

Genes annotated directly (2):
- MARK4 (microtubule affinity regulating kinase 4): located in, IEA | is active in, IEA
- SPECC1L (sperm antigen with calponin homology and coiled-coil domains 1 like): located in, IEA | is active in, IBA

Genes annotated directly: located in, IEA (43):
- BIRC6 (baculoviral IAP repeat containing 6)
- NDE1 (nudE neurodevelopment protein 1)
- MZT1 (mitotic spindle organizing protein 1)
- ACTR1A (actin related protein 1A)
- TUBG1 (tubulin gamma 1)
- AKAP9 (A-kinase anchoring protein 9)
- CCDC61 (coiled-coil domain containing 61)
- PCNT (pericentrin)
- KNSTRN (kinetochore localized astrin (SPAG5) binding protein)
- ALDOB (aldolase, fructose-bisphosphate B)
- PAX2 (paired box 2)
- CDC14A (cell division cycle 14A)
- EXOC7 (exocyst complex component 7)
- CIBAR1 (CBY1 interacting BAR domain containing 1)
- MYO18A (myosin XVIIIA)
- PPP1R42 (protein phosphatase 1 regulatory subunit 42)
- MAP1S (microtubule associated protein 1S)
- LRP1 (LDL receptor related protein 1)
- ARFGEF2 (ADP ribosylation factor guanine nucleotide exchange factor 2)
- PRKCZ (protein kinase C zeta)
- TUBGCP6 (tubulin gamma complex component 6)
- FLOT1 (flotillin 1)
- TCP1 (t-complex 1)
- TEKT2 (tektin 2)
- CPLANE2 (ciliogenesis and planar polarity effector complex subunit 2)
- DYNLT4 (dynein light chain Tctex-type 4)
- TUBGCP4 (tubulin gamma complex component 4)
- TUBGCP3 (tubulin gamma complex component 3)
- CEP43 (centrosomal protein 43)
- NLRP3 (NLR family pyrin domain containing 3)
- TUBG2 (tubulin gamma 2)
- CCP110 (centriolar coiled-coil protein 110)
- TUBGCP5 (tubulin gamma complex component 5)
- CEP20 (centrosomal protein 20)
- EML4 (EMAP like 4)
- NDEL1 (nudE neurodevelopment protein 1 like 1)
- CCDC88B (coiled-coil domain containing 88B)
- KATNB1 (katanin regulatory subunit B1)
- IFT81 (intraflagellar transport 81)
- CDK5RAP2 (CDK5 regulatory subunit associated protein 2)
- TUBGCP2 (tubulin gamma complex component 2)
- PPP2R5D (protein phosphatase 2 regulatory subunit B'delta)
- ACTR1B (actin related protein 1B)

Genes annotated directly: is active in, IBA (31):
C2CD3 CCDC81 CCNA1 CCNA2 CCNB1 CCNB2 CCND1 CCND3 CCNE1 CCNE2 CCNF CCNJ CCNJL CCNO CEP70 CLASP1 CLASP2 CNTRL DCDC2 DCDC2B DCDC2C IFT38 IFT46 IFT57 KIFC1
MAPRE1 MAPRE2 PIBF1 SPECC1 STIL TPGS1

Genes annotated directly: is active in, IEA (4):
- CENPV (centromere protein V)
- DIAPH3 (diaphanous related formin 3)
- LATS1 (large tumor suppressor kinase 1)
- NEK7 (NIMA related kinase 7)

Identifier: GO:0005815
Synonyms: microtubule organising centre; MTOC
Parent terms: is a cellular anatomical structure; part of microtubule cytoskeleton
Child terms with annotated genes: gamma-tubulin complex (13); centrosome (557); centriole (151); katanin complex (4); interphase microtubule organizing center (4); ciliary basal body (210)
